Organism: Homo sapiens
Source: KEA3, STRING.bind library
Content: physical partners from STRING

Interacting proteins (64):
- A1BG-AS1 (A1BG antisense RNA 1)
- AP2A1 (adaptor related protein complex 2 subunit alpha 1)
- AP2A2 (adaptor related protein complex 2 subunit alpha 2)
- AP2B1 (adaptor related protein complex 2 subunit beta 1)
- AP2M1 (adaptor related protein complex 2 subunit mu 1)
- AP2S1 (adaptor related protein complex 2 subunit sigma 1)
- ARHGEF7 (Rho guanine nucleotide exchange factor 7)
- BIRC6 (baculoviral IAP repeat containing 6)
- BLK (BLK proto-oncogene, Src family tyrosine kinase)
- CASK (calcium/calmodulin dependent serine protein kinase)
- CDC42 (cell division cycle 42)
- CLTA (clathrin light chain A)
- CLTB (clathrin light chain B)
- CLTC (clathrin heavy chain)
- CLTCL1 (clathrin heavy chain like 1)
- DLG5 (discs large MAGUK scaffold protein 5)
- DNM1 (dynamin 1)
- EFNA1 (ephrin A1)
- EFNA2 (ephrin A2)
- EFNA3 (ephrin A3)
- EFNA4 (ephrin A4)
- EFNA5 (ephrin A5)
- EFNB1 (ephrin B1)
- EFNB2 (ephrin B2)
- EFNB3 (ephrin B3)
- EPHA1 (EPH receptor A1)
- EPHB2 (EPH receptor B2)
- EPHB4 (EPH receptor B4)
- FGR (FGR proto-oncogene, Src family tyrosine kinase)
- FYN (FYN proto-oncogene, Src family tyrosine kinase)
- GIT1 (GIT ArfGAP 1)
- GRAP (GRB2 related adaptor protein)
- GRAP2 (GRB2 related adaptor protein 2)
- GRAPL (GRB2 related adaptor protein like)
- GRB2 (growth factor receptor bound protein 2)
- GRB7 (growth factor receptor bound protein 7)
- GRID2IP (Grid2 interacting protein)
- GRIN1 (glutamate ionotropic receptor NMDA type subunit 1)
- HCK (HCK proto-oncogene, Src family tyrosine kinase)
- IGDCC3 (immunoglobulin superfamily DCC subclass member 3)
- LCK (LCK proto-oncogene, Src family tyrosine kinase)
- LNX1 (ligand of numb-protein X 1)
- LYN (LYN proto-oncogene, Src family tyrosine kinase)
- MAGI3 (membrane associated guanylate kinase, WW and PDZ domain containing 3)
- NCK1 (NCK adaptor protein 1)
- NCK2 (NCK adaptor protein 2)
- NUMB (NUMB endocytic adaptor protein)
- NUMBL (NUMB like endocytic adaptor protein)
- PAK1 (p21 (RAC1) activated kinase 1)
- PAK2 (p21 (RAC1) activated kinase 2)
- PAK3 (p21 (RAC1) activated kinase 3)
- PATJ (PATJ crumbs cell polarity complex component)
- PDZD2 (PDZ domain containing 2)
- PXN (paxillin)
- RAC1 (Rac family small GTPase 1)
- RAC2 (Rac family small GTPase 2)
- RAC3 (Rac family small GTPase 3)
- RGS3 (regulator of G protein signaling 3)
- SDCBP (syndecan binding protein)
- SGK3 (serum/glucocorticoid regulated kinase family member 3)
- SHC1 (SHC adaptor protein 1)
- SRC (SRC proto-oncogene, non-receptor tyrosine kinase)
- TIAM1 (TIAM Rac1 associated GEF 1)
- YES1 (YES proto-oncogene 1, Src family tyrosine kinase)

Kinase: EPHB1 (EPH receptor B1)
